Organism: Caenorhabditis elegans
Source: WormEnrichr library GO Biological Process GeneRIF
Set type: genes linked to the term through PubMed papers that mention both

Genes (13):
cdc-48.1 cpl-1 daf-16 dnj-27 erl-1 hsp-3 ire-1 pat-3 pgp-3 png-1 rad-23 rnf-121 sel-11

Gene list: ERAD pathway (GO:0036503)
